Organism: Homo sapiens
Source: HGNC gene groups

Members (4):
NHP2 GAR1 DKC1 NOP10

Gene group: H/ACA ribonucleoprotein complex (NOLA)
References: PMID:15044956.
Identifier: HGNC group 1221
